cobalt ion binding
Bos taurus, Gene Ontology annotations

Binding to a cobalt ion (Co2+).

Identifier: GO:0050897
Synonyms: Co ion binding; cobalt binding
Parent terms: is a transition metal ion binding
Aspect: molecular function
Evidence codes: IEA electronic annotation; ISS sequence or structural similarity

Genes annotated directly (1):
- NUDT16 (nudix hydrolase 16): enables, IEA; ISS
